# Hydatidiform Mole, Invasive

Organism: Homo sapiens
Source: Rat Genome Database disease ontology annotations
Evidence codes: IEP expression pattern

A uterine tumor derived from persistent gestational TROPHOBLASTS, most likely after a molar pregnancy (HYDATIDIFORM MOLE). Invasive hyadatiform mole develops in about 15% of patients after evacuation of a complete mole and less frequently after other types of gestation. It may perforate the MYOMETRIUM and erode uterine vessels causing hemorrhage.

Genes annotated directly (1):
- MSH2 (mutS homolog 2): IEP PMID:15338238

Identifier: DOID:9007998
Synonyms: Chorioadenoma; Chorioadenomas; Invasive Hydatidiform Moles; Invasive Mole; Invasive Moles
Parent terms: is a Hydatidiform Mole
